Organism: Homo sapiens
Source: Rat Genome Database disease ontology annotations
Evidence codes: EXP inferred from experiment; IAGP association of genotype and phenotype

Genes annotated directly (1):
- PRKAR1A (protein kinase cAMP-dependent type I regulatory subunit alpha): EXP from CTD; IAGP from ClinVar; IAGP from OMIM; 3 more

Disease: Familial Atrial Myxoma
Identifier: DOID:9007814
Synonyms: Intracardiac myxoma
Parent terms: is a Myxoma
